histone H2A kinase activity
Rattus norvegicus, Gene Ontology annotations

Catalysis of the transfer of a phosphate group to a histone H2A.

Identifier: GO:0140995
Parent terms: is a histone kinase activity
Child terms with annotated genes: histone H2AS1 kinase activity (1); histone H2AT120 kinase activity (1)
Aspect: molecular function
Evidence codes: IEA electronic annotation; ISO sequence orthology

Genes annotated directly (1):
- Bub1 (BUB1 mitotic checkpoint serine/threonine kinase): enables, IEA; ISO

Further genes annotated to more specific terms (2):
Dcaf1 Rps6ka5
